Compound: Tyrphostin 25
Species: Homo sapiens
Database: DSigDB
Evidence: ChEMBL activity

Targets (8):
- ALDH1A1 (aldehyde dehydrogenase 1 family member A1): Potency 28183.8 nM
- ALOX15 (arachidonate 15-lipoxygenase): Potency 7943.3 nM
- CYP3A4 (cytochrome P450 family 3 subfamily A member 4): AC50 10000.0 nM; Potency 10000.0 nM
- EHMT2 (euchromatic histone lysine methyltransferase 2): Potency 8912.5 nM
- HSD17B10 (hydroxysteroid 17-beta dehydrogenase 10): Potency 3981.1 nM; Potency 19952.6 nM
- KDM4E (lysine demethylase 4E): Potency 1995.3 nM
- MAPT (microtubule associated protein tau): Potency 12589.3 nM; Potency 22387.2 nM
- MPHOSPH8 (M-phase phosphoprotein 8): Potency 39810.7 nM
